# complement component C4b binding

Organism: Mus musculus
Source: Gene Ontology annotations
Aspect: molecular function
Evidence codes: IEA electronic annotation; ISO sequence orthology

Binding to a C4b product of the classical complement cascade.

Genes annotated directly (2):
- Cr1l (complement C3b/C4b receptor 1 like): enables, ISO
- Masp2 (MBL associated serine protease 2): enables, IEA; ISO

Identifier: GO:0001855
Parent terms: is a opsonin binding; is a complement binding
